Organism: Homo sapiens
Source: TFLink, small- and large-scale evidence (part 2 of 2)

Targets, continued:
MRPL14, MRPL18, MRPL20, MRPL28, MRPL32, MRPL34, MRPL36, MRPL38, MRPL39, MRPL4, MRPL40, MRPL41, MRPL46, MRPL48, MRPL50, MRPL54, MRPL55, MRPS11, MRPS12, MRPS15, MRPS18B, MRPS24, MRPS28, MRPS30, MRPS31,
MRPS34, MRPS35, MRPS7, MRRF, MRS2, MRTFA, MRTFB, MS4A14, MS4A3, MS4A4A, MS4A4E, MS4A6A, MS4A7, MSANTD4, MSC, MSGN1, MSH3, MSH5, MSH6, MSI2, MSL1, MSL2, MSL3, MSMP, MSR1,
MSRB1, MSTO1, MT-ND1, MT-ND5, MT1E, MT1X, MT2A, MTA1, MTAP, MTARC1, MTBP, MTCL2, MTCP1, MTDH, MTERF3, MTERF4, MTF1, MTF2, MTFMT, MTFR1L, MTHFD1, MTHFD1L, MTHFD2, MTHFD2L, MTHFR,
MTHFS, MTMR1, MTMR10, MTMR11, MTMR12, MTMR2, MTMR3, MTMR7, MTMR9, MTNAP1, MTO1, MTOR, MTPN, MTRES1, MTRR, MTSS1, MTSS2, MTTP, MTURN, MTUS1, MTUS2, MTX1, MTX2, MUCL1, MUS81,
MVB12A, MVD, MVK, MVP, MX1, MX2, MXD1, MXD4, MXI1, MXRA7, MXRA8, MYADM, MYB, MYBPC1, MYBPH, MYC, MYCBP2, MYCL, MYD88, MYH10, MYH9, MYL12B, MYL4, MYLIP, MYLK3,
MYNN, MYO15B, MYO18A, MYO19, MYO1A, MYO1B, MYO1C, MYO1E, MYO1F, MYO5A, MYO6, MYO7A, MYO9A, MYOF, MYOM1, MYOM2, MYOM3, MYOZ1, MYPOP, MYRF, MZT1, MZT2A, MZT2B, N4BP2L1, N4BP2L2,
NAA25, NAA35, NAALADL2, NAB1, NAB2, NABP1, NABP2, NACC2, NADK, NADK2, NAE1, NAGK, NAGLU, NAIF1, NAMPT, NANOS1, NANS, NAP1L4, NAPG, NAPRT, NARS1, NARS2, NASP, NAT10, NAV3,
NBDY, NBEAL1, NBPF1, NBPF11, NBPF12, NBPF14, NBPF15, NBPF26, NBPF9, NCALD, NCAPD3, NCAPH, NCAPH2, NCBP2, NCBP2AS2, NCBP2L, NCF2, NCKAP1L, NCKAP5L, NCKIPSD, NCOA1, NCOA2, NCOA5, NCOA7, NCOR1,
NCR3LG1, NCS1, NDEL1, NDFIP2, NDRG1, NDRG2, NDRG3, NDRG4, NDST1, NDUFA10, NDUFA11, NDUFA2, NDUFAB1, NDUFAF8, NDUFB1, NDUFB4, NDUFB6, NDUFC1, NDUFS1, NDUFS2, NDUFS4, NDUFS7, NDUFV2, NEB, NECAB3,
NECTIN2, NEDD1, NEDD4, NEDD4L, NEDD9, NEGR1, NEIL2, NEK5, NEK6, NEK7, NELFA, NELFCD, NELFE, NEMF, NEMP1, NEMP2, NENF, NETO2, NEU1, NEURL1, NEURL1B, NEURL2, NEURL3, NEUROD4, NEUROG3,
NF2, NFAT5, NFATC1, NFATC3, NFE2, NFE2L1, NFE2L2, NFIB, NFIC, NFIL3, NFKB2, NFKBIA, NFKBIB, NFKBID, NFKBIE, NFKBIZ, NFRKB, NFU1, NFX1, NFYB, NGEF, NGFR, NGLY1, NHEJ1, NHSL1,
NHSL2, NHSL3, NIBAN1, NIBAN2, NIBAN3, NIN, NINJ2, NIP7, NIPA1, NIPA2, NIPAL1, NIPAL2, NIPBL, NIPSNAP1, NIPSNAP2, NISCH, NIT2, NKAIN1, NKD1, NKD2, NKIRAS1, NKIRAS2, NKRF, NKTR, NKX6-3,
NLE1, NLGN2, NLGN4Y, NLK, NLN, NLRC3, NLRC4, NLRC5, NLRP12, NLRP2, NLRP3, NLRP4, NME1, NME2, NMRAL1, NMRK1, NOA1, NOC2L, NOC4L, NOD2, NOG, NOL11, NOL12, NOL3, NOL4L,
NOL8, NOM1, NOMO2, NONO, NOP10, NOP14, NOP2, NOS1AP, NOSIP, NOTCH2NLA, NOTUM, NOX5, NOXA1, NOXO1, NPAS1, NPBWR2, NPC1, NPC2, NPDC1, NPEPL1, NPEPPS, NPHP3, NPHP4, NPL, NPLOC4,
NPPB, NPR3, NPRL3, NPTN, NPW, NQO2, NR1H3, NR1I2, NR2C1, NR2C2, NR2E1, NR2F1, NR2F2, NR2F6, NR3C1, NR3C2, NR4A1, NR4A2, NR4A3, NR6A1, NRARP, NRBP2, NREP, NRG2, NRG4,
NRGN, NRIP1, NRM, NRP1, NRROS, NRTN, NRXN1, NRXN3, NSD2, NSD3, NSFL1C, NSG2, NSL1, NSMAF, NSMCE1, NSMCE2, NSRP1, NSUN2, NSUN5, NT5C, NT5C1A, NT5C2, NT5C3A, NT5DC2, NT5M,
NTAN1, NTAQ1, NTMT1, NTN1, NTN4, NTNG1, NTS, NUB1, NUBP2, NUCB2, NUCLEOLIN, NUDCD1, NUDCD2, NUDT17, NUDT18, NUDT3, NUDT4, NUDT4B, NUDT6, NUDT9, NUFIP2, NUGGC, NUMA1, NUMB, NUP107,
NUP153, NUP205, NUP214, NUP35, NUP43, NUP50, NUP62, NUP85, NUP88, NUSAP1, NUTF2, NUTM1, NVL, NXF1, NXN, NYAP1, NYAP2, OAF, OARD1, OAS1, OAS2, OAS3, OAT, OAZ1, OAZ2,
OBSCN-AS1, OBSL1, OCC1, OCEL1, OCRL, OCSTAMP, ODAD4, ODF2, ODR4, OGDHL, OGFOD2, OGFOD3, OGFR, OGT, OLA1, OLFM2, OLFML2A, OLFML2B, OLIG1, OLR1, OMA1, OMG, ONECUT2, ONECUT3, OPA1,
OPHN1, OPN3, OPRL1, OPRM1, OPTN, OR10J3, OR2L5, OR4D10, OR51G1, ORAI1, ORAI2, ORAI3, ORC4, ORC5, ORC6, ORMDL2, OS9, OSBP, OSBP2, OSBPL3, OSBPL5, OSBPL9, OSER1, OSGEP, OSGIN2,
OSM, OSMR, OSR2, OTOA, OTOP2, OTUD4, OTUD5, OTUD7A, OTUD7B, OTULIN, OTX1, OXA1L, OXR1, OXTR, P2RX5, P2RX6, P2RY12, P2RY2, P2RY6, P2RY8, P3H3, P3H4, P4HA3, P4HB, P4HTM,
PAAT, PABPC1, PABPC1L, PABPC4, PACC1, PACRG, PACRGL, PACS1, PACS2, PACSIN2, PACSIN3, PADI2, PAFAH1B1, PAFAH1B3, PAIP1, PAK1, PAK1IP1, PAK3, PAK6, PALB2, PALLD, PALM2AKAP2, PALM3, PALMD, PALS2,
PAM, PAM16, PAN2, PANK1, PANK2, PANX2, PAOX, PAPOLA, PAPOLG, PAPSS1, PAQR3, PAQR4, PARD6G, PARP1, PARP10, PARP12, PARP14, PARP16, PARP2, PARP3, PARP8, PARP9, PARVB, PARVG, PASK,
PATL2, PATZ1, PAX6, PAX9, PAXIP1, PBK, PBLD, PBRM1, PBX1, PBX3, PCBD1, PCBD2, PCBP1, PCBP2, PCCA, PCCB, PCDH1, PCDH11Y, PCDH18, PCDH7, PCDH9, PCDHB10, PCDHB11, PCDHB3, PCDHB9,
PCDHGA4, PCED1B, PCGF3, PCGF5, PCID2, PCLAF, PCLO, PCMT1, PCMTD1, PCMTD2, PCNA, PCNT, PCNX1, PCNX2, PCNX3, PCSK1, PCSK4, PCTP, PCYOX1, PCYT1A, PDCD10, PDCD1LG2, PDCD2, PDCD5, PDCD6,
PDCD6IP, PDE1B, PDE2A, PDE3A, PDE3B, PDE4A, PDE4B, PDE4C, PDE4D, PDE4DIP, PDE5A, PDE7A, PDE8A, PDF, PDGFA, PDGFC, PDGFRA, PDGFRL, PDHA1, PDHX, PDIA3, PDIA4, PDIA5, PDIA6, PDIK1L,
PDK2, PDK3, PDLIM2, PDLIM5, PDLIM7, PDP2, PDPR, PDS5A, PDS5B, PDSS1, PDSS2, PDXDC1, PDXK, PDZD2, PDZD7, PDZD8, PDZD9, PEAK1, PEAK3, PECAM1, PEDS1, PEDS1-UBE2V1, PELI1, PELI3, PELO,
PELP1, PEPD, PER1, PER2, PET117, PEX11B, PEX16, PEX2, PEX39, PEX5, PEX5L, PFDN4, PFKFB4, PFKP, PGAP6, PGBD1, PGBD5, PGCKA1, PGGHG, PGGT1B, PGK1, PGM1, PGM2, PGP, PGPEP1,
PGRMC2, PHACTR2, PHACTR3, PHC1, PHC2, PHC3, PHETA1, PHF1, PHF10, PHF11, PHF12, PHF13, PHF19, PHF2, PHF20, PHF20L1, PHF21A, PHF23, PHF3, PHF7, PHF8, PHIP, PHKA1, PHKB, PHKG2,
PHLDA3, PHLDB1, PHLDB3, PHOSPHO2, PHPT1, PHRF1, PHTF2, PHYH, PHYKPL, PI4KB, PIAS1, PIAS2, PIAS4, PICALM, PICK1, PIEZO1, PIEZO2, PIGB, PIGBOS1, PIGC, PIGH, PIGL, PIGM, PIGN, PIGO,
PIGP, PIGS, PIGX, PIGZ, PIK3AP1, PIK3C3, PIK3CA, PIK3CB, PIK3IP1, PIK3R1, PIK3R2, PIK3R6, PIKFYVE, PILRA, PIM1, PIN4, PINK1, PIP4P1, PIP4P2, PIP5K1A, PIP5K1B, PIPOX, PIR, PITPNB, PITPNC1,
PITPNM1, PITX3, PIWIL2, PIWIL4, PJA1, PJA2, PKDCC, PKIG, PKLR, PKM, PKN1, PKN3, PKP3, PKP4, PLA2G2C, PLA2G2D, PLA2G4C, PLA2G4D, PLAA, PLAAT5, PLAC8, PLAG1, PLAGL1, PLAGL2, PLAT,
PLAUR, PLB1, PLBD2, PLCB1, PLCG1, PLCG2, PLCH1, PLCL1, PLCL2, PLCXD1, PLD1, PLD3, PLD4, PLD6, PLEC, PLEK, PLEKHA2, PLEKHA6, PLEKHA7, PLEKHA8, PLEKHF1, PLEKHF2, PLEKHG1, PLEKHG2, PLEKHG3,
PLEKHG4, PLEKHG5, PLEKHH1, PLEKHH2, PLEKHH3, PLEKHJ1, PLEKHM1, PLEKHM2, PLEKHM3, PLEKHO1, PLEKHO2, PLGRKT, PLIN2, PLK1, PLK3, PLOD3, PLP2, PLPBP, PLPP1, PLPP5, PLPP6, PLRG1, PLS1, PLSCR1, PLVAP,
PLXDC1, PLXDC2, PLXNA2, PLXNB1, PLXNB3, PLXNC1, PMEL, PML, PMM2, PMPCA, PMS2, PNMA1, PNMT, PNO1, PNPLA1, PNPLA3, PNPLA6, PNPLA7, PNPO, PNRC1, PNRC2, PODXL, POFUT1, POFUT2, POFUT3,
POFUT4, POGK, POLD1, POLD2, POLD3, POLDIP3, POLE, POLE3, POLH, POLI, POLK, POLL, POLM, POLQ, POLR1B, POLR1D, POLR1E, POLR1F, POLR2A, POLR2B, POLR2C, POLR2G, POLR2H, POLR2J, POLR2J2,
POLR2J3, POLR2K, POLR2M, POLR3B, POLR3C, POLR3D, POLR3E, POLR3K, POM121, POM121C, POM121L2, POMGNT2, POMK, POMP, PON2, POP1, POP7, POR, PORCN, POT1, POU2F2, POU4F1, POU6F1, PPA1, PPA2,
PPARA, PPARD, PPARG, PPARGC1A, PPEF1, PPFIA1, PPFIA3, PPFIBP2, PPIA, PPIB, PPIF, PPIL6, PPL, PPM1A, PPM1F, PPM1H, PPM1J, PPM1L, PPM1M, PPM1N, PPOX, PPP1CA, PPP1CC, PPP1R10, PPP1R13B,
PPP1R14B, PPP1R14C, PPP1R15A, PPP1R16B, PPP1R18, PPP1R1C, PPP1R2, PPP1R35, PPP1R36, PPP1R3A, PPP1R3B, PPP1R3E, PPP1R42, PPP1R7, PPP1R8, PPP2CA, PPP2CB, PPP2R1A, PPP2R1B, PPP2R2A, PPP2R3B, PPP2R3C, PPP2R5A, PPP2R5B, PPP2R5C,
PPP2R5E, PPP3CA, PPP3CC, PPP3R1, PPP4R1, PPP4R3A, PPP5C, PPP6R1, PPP6R2, PPRC1, PPT1, PPTC7, PRAME, PRC1, PRCD, PRDM1, PRDM11, PRDM4, PRDM8, PRDX1, PRDX4, PRELID1, PRELID3A, PREP, PREX1,
PRH1, PRICKLE1, PRICKLE3, PRICKLE4, PRIM1, PRIM2, PRIMPOL, PRKAA1, PRKAB1, PRKACA, PRKAG1, PRKAG2, PRKAR1A, PRKAR2B, PRKCA, PRKCB, PRKCD, PRKCE, PRKCG, PRKCH, PRKCQ, PRKCZ, PRKN, PRLHR, PRLR,
PRMT5, PRNT, PROC, PROCA1, PROCR, PROK2, PRORP, PROS1, PROSER2, PROSER3, PROX1, PRPF18, PRPF19, PRPF38A, PRPF4, PRPF40A, PRPF40B, PRPF6, PRPSAP1, PRPSAP2, PRR12, PRR13, PRR15, PRR16, PRR3,
PRR34, PRR4, PRR5L, PRRG2, PRSS27, PRSS56, PRSS57, PRTFDC1, PRTN3, PRUNE1, PRUNE2, PRX, PRXL2C, PSCA, PSD, PSD3, PSIP1, PSMA1, PSMA2, PSMA3, PSMA4, PSMA5, PSMA7, PSMB10, PSMB3,
PSMB4, PSMB7, PSMB8, PSMB9, PSMC2, PSMC3IP, PSMC4, PSMC5, PSMD1, PSMD13, PSMD2, PSMD3, PSMD5, PSMD8, PSME1, PSME2, PSME3, PSME3IP1, PSME4, PSMF1, PSMG1, PSMG2, PSPH, PSRC1, PSTK,
PSTPIP1, PTBP3, PTCH1, PTDSS2, PTEN, PTGDS, PTGER2, PTGER4, PTGES2, PTGES3, PTGES3L, PTGR1, PTGS2, PTH1R, PTK2, PTK2B, PTK6, PTK7, PTMA, PTMS, PTP4A1, PTPMT1, PTPN1, PTPN12, PTPN14,
PTPN18, PTPN2, PTPN20, PTPN21, PTPN22, PTPN4, PTPN7, PTPRA, PTPRC, PTPRH, PTPRM, PTPRN, PTPRN2, PTPRO, PTPRU, PTRHD1, PTTG1IP, PTX3, PUF60, PUM1, PUM2, PURB, PUS1, PUS10, PUS3,
PUSL1, PVR, PWP1, PWWP2A, PWWP2B, PWWP3A, PXK, PXMP4, PXN, PXT1, PXYLP1, PYCR1, PYCR2, PYCR3, PYGB, PYGO1, PYGO2, PYHIN1, PYM1, PYROXD1, QDPR, QKI, QNG1, QPCT, QSER1,
R3HCC1, R3HDM1, R3HDM2, RAB10, RAB11A, RAB11FIP3, RAB11FIP5, RAB12, RAB14, RAB15, RAB17, RAB1A, RAB20, RAB21, RAB24, RAB26, RAB27A, RAB28, RAB29, RAB2A, RAB30, RAB31, RAB32, RAB34, RAB35,
RAB37, RAB39A, RAB3IL1, RAB40C, RAB42, RAB44, RAB5B, RAB5IF, RAB6A, RAB6B, RAB7B, RAB8A, RAB9A, RABAC1, RABEP1, RABEPK, RABGAP1, RABGAP1L, RABGGTA, RABGGTB, RABL2A, RABL2B, RABL3, RABL6, RAC2,
RAC3, RACGAP1, RACK1, RAD17, RAD23B, RAD50, RAD51B, RAD51C, RAD51D, RAD52, RAD9A, RADIL, RADX, RAE1, RAET1G, RAG1, RAI1, RALB, RALBP1, RALGAPA1, RALGAPA2, RALGDS, RALGPS1, RALY, RAMP2,
RAN, RANBP10, RANBP17, RANBP6, RAP1B, RAP2A, RAP2C, RAPGEF1, RAPGEF2, RAPH1, RASA3, RASA4, RASAL2, RASD1, RASD2, RASGEF1B, RASGEF1C, RASGRF1, RASGRP1, RASGRP2, RASGRP3, RASGRP4, RASL11A, RASSF1, RASSF2,
RASSF5, RASSF7, RASSF8, RB1, RBAK, RBAK-RBAKDN, RBBP4, RBBP5, RBBP6, RBBP8, RBFA, RBIS, RBL2, RBM14, RBM15B, RBM17, RBM19, RBM22, RBM26, RBM27, RBM28, RBM38, RBM39, RBM43, RBM47,
RBM48, RBM5, RBM7, RBMS1, RBMX, RBMX2, RBPJ, RBPMS, RBSN, RBX1, RCAN1, RCAN3, RCBTB1, RCBTB2, RCC1, RCC2, RCE1, RCHY1, RCN1, RCN2, RCN3, RCOR1, RCOR3, RCSD1, RDH10,
RDH11, RDH12, RECQL, REEP1, REEP5, REEP6, REG4, REL, RELA, RELB, RELL1, RELL2, RELT, REN, REPIN1, REPS1, REPS2, RERE, RERG, RESP18, REST, RET, RETREG1, REV1, REV3L,
REX1BD, REXO2, REXO4, REXO5, RFC1, RFESD, RFFL, RFK, RFLNA, RFTN1, RFX1, RFX2, RFX7, RFX8, RFXANK, RGL1, RGL2, RGL3, RGL4, RGMB, RGPD8, RGS1, RGS10, RGS12, RGS18,
RGS19, RGS20, RGS3, RGS9, RGS9BP, RGSL1, RHBDD1, RHBDD2, RHBDD3, RHBDF1, RHBDF2, RHBG, RHCE, RHEB, RHEX, RHOB, RHOBTB2, RHOC, RHOF, RHOG, RHOH, RHOT1, RHOT2, RHOU, RHPN1,
RIC8A, RIC8B, RICTOR, RIDA, RIGI, RILPL1, RIMOC1, RIMS2, RIN1, RIN3, RING1, RINT1, RIPK1, RIPK2, RIPOR2, RITA1, RLBP1, RLIG1, RMC1, RMDN1, RMDN2, RMI1, RMND1, RMND5A, RNASE10,
RNASE2, RNASE3, RNASE6, RNASE8, RNASEH1, RNASEH2B, RNASEL, RNASET2, RND1, RND2, RNF10, RNF115, RNF123, RNF125, RNF13, RNF135, RNF139, RNF14, RNF141, RNF144B, RNF149, RNF157, RNF166, RNF167, RNF168,
RNF169, RNF170, RNF181, RNF187, RNF19A, RNF19B, RNF2, RNF207, RNF212, RNF213, RNF215, RNF220, RNF31, RNF38, RNF4, RNF41, RNF44, RNF6, RNF7, RNFT2, RNLS, RNMT, RNPEP, RNPEPL1, RO60,
ROBO3, ROCK1, ROGDI, ROM1, RORC, RP2, RPAP2, RPGRIP1, RPH3A, RPH3AL, RPL10A, RPL11, RPL13, RPL14, RPL15, RPL17, RPL17-C18orf32, RPL19, RPL21, RPL22L1, RPL24, RPL26, RPL26L1, RPL27A, RPL28,
RPL29, RPL30, RPL31, RPL36A, RPL36A-HNRNPH2, RPL36AL, RPL37, RPL37A, RPL38, RPL4, RPL41, RPL5, RPL7, RPL7A, RPL8, RPL9, RPLP1, RPN1, RPN2, RPP25L, RPRM, RPS13, RPS14, RPS15A, RPS18,
RPS2, RPS20, RPS23, RPS29, RPS3, RPS5, RPS6, RPS6KA1, RPS6KA3, RPS6KA4, RPS6KA5, RPS6KB1, RPS7, RPS9, RPTOR, RPUSD1, RRAGA, RRAGC, RRAGD, RRBP1, RRM2, RRM2B, RRP7A, RRP9, RRS1,
RSAD1, RSAD2, RSF1, RSPH14, RSPO1, RSPRY1, RSRC1, RSRP1, RSU1, RTCB, RTF1, RTKN2, RTL9, RTN2, RTN4, RTN4R, RTN4RL1, RTP4, RUBCN, RUBCNL, RUFY1, RUFY2, RUFY4, RUMY1, RUNDC1,
RUNDC3A, RUNX1, RUSC1, RUSF1, RWDD2A, RWDD4, RXFP1, RXFP4, RXRA, RYBP, RYR3, S100A11, S100A12, S100A2, S100A4, S100A6, S100A8, S100PBP, S1PR1, S1PR5, SACK1A, SACK1D, SACK1G, SACK1H, SACM1L,
SAFB, SAFB2, SAMD10, SAMD11, SAMD13, SAMD15, SAMD3, SAMD4A, SAMD9, SAMD9L, SAMHD1, SAMSN1, SAMTOR, SANBR, SAP130, SAP18, SAP30L, SAR1B, SARAF, SARS2, SASH3, SAT1, SATB1, SATB2, SAXO1,
SAXO2, SAXO5, SAXO6, SBNO1, SBNO2, SCAF1, SCAF11, SCAF8, SCAMP1, SCAMP2, SCAMP5, SCAND1, SCAP, SCAPER, SCARB1, SCARB2, SCD, SCG2, SCG3, SCG5, SCGN, SCIMP, SCLY, SCMH1, SCML2,
SCN1B, SCN2A, SCN4A, SCN4B, SCN8A, SCNN1A, SCNN1G, SCO1, SCP2, SCRN3, SCRT1, SCRT2, SCUBE1, SCYL1, SCYL2, SCYL3, SDC2, SDC4, SDE2, SDF2L1, SDHA, SDHAF1, SDHAF2, SDHAF3, SDHD,
SDS, SDSL, SEC11A, SEC13, SEC14L1, SEC14L2, SEC14L5, SEC16B, SEC22B, SEC23A, SEC23B, SEC24B, SEC31A, SEC61A1, SEC61B, SEC62, SECTM1, SEH1L, SEL1L2, SEL1L3, SELENBP1, SELENOF, SELENOH, SELENOI, SELENOM,
SELENOW, SELPLG, SEM1, SEMA3A, SEMA3C, SEMA3D, SEMA3G, SEMA4B, SEMA4C, SEMA4D, SEMA6A, SEMA6B, SEMA6C, SEMA7A, SENP3, SENP3-EIF4A1, SENP6, SENP8, SEPHS1, SEPTIN11, SEPTIN2, SEPTIN3, SEPTIN4, SEPTIN8, SEPTIN9,
SERAC1, SERBP1, SERF2, SERGEF, SERINC1, SERINC5, SERP1, SERPINB1, SERPINB2, SERPINB6, SERPINB8, SERPINF1, SERPINI1, SERTAD2, SERTAD3, SERTM2, SESN1, SESN3, SESTD1, SET, SETD1B, SETD2, SETD5, SETD9, SETDB2,
SEZ6, SEZ6L, SEZ6L2, SF1, SF3A2, SF3B2, SF3B4, SFMBT1, SFMBT2, SFT2D1, SFTA2, SFTPD, SFXN2, SFXN5, SGCB, SGK1, SGK3, SGMS2, SGO2, SGPL1, SGPP1, SGSH, SGSM1, SGSM2, SGTB,
SH2B1, SH2B2, SH2B3, SH2D3C, SH2D5, SH2D7, SH3BGRL, SH3BGRL2, SH3BP1, SH3BP2, SH3BP4, SH3BP5, SH3BP5L, SH3GL1, SH3GLB1, SH3KBP1, SH3PXD2A, SH3RF1, SH3TC1, SH3YL1, SHANK2, SHB, SHC4, SHCBP1, SHFL,
SHH, SHISA2, SHISA5, SHKBP1, SHLD3, SHMT2, SHOX2, SHPK, SHPRH, SHQ1, SIAE, SIAH1, SIAH2, SIDT1, SIDT2, SIGIRR, SIGLEC10, SIGLEC14, SIGLEC15, SIGLEC5, SIGLEC6, SIGMAR1, SIKE1, SIL1, SIMC1,
SIN3A, SINHCAF, SIPA1L1, SIPA1L3, SIRAL2, SIRPA, SIRPB1, SIRPB2, SIRT2, SIRT3, SIRT5, SIRT7, SIVA1, SIX1, SIX5, SKAP2, SKIC2, SKIC3, SKIDA1, SKP1, SLA, SLA2, SLAIN2, SLAMF1, SLAMF7,
SLAMF8, SLAMF9, SLC10A3, SLC11A2, SLC12A1, SLC12A6, SLC12A8, SLC13A4, SLC14A2, SLC15A2, SLC15A3, SLC15A4, SLC16A1, SLC16A10, SLC16A3, SLC16A9, SLC17A5, SLC17A6, SLC17A9, SLC19A1, SLC1A3, SLC1A4, SLC1A5, SLC22A16, SLC22A23,
SLC22A4, SLC22A5, SLC23A1, SLC23A2, SLC24A1, SLC24A2, SLC24A4, SLC25A10, SLC25A12, SLC25A13, SLC25A15, SLC25A19, SLC25A20, SLC25A22, SLC25A25, SLC25A28, SLC25A29, SLC25A36, SLC25A37, SLC25A38, SLC25A39, SLC25A4, SLC25A42, SLC25A43, SLC25A45,
SLC25A5, SLC25A51, SLC26A9, SLC27A1, SLC27A2, SLC27A3, SLC27A4, SLC27A5, SLC29A1, SLC2A1, SLC2A11, SLC2A12, SLC2A13, SLC2A14, SLC2A4, SLC2A4RG, SLC2A5, SLC2A6, SLC2A9, SLC30A1, SLC30A4, SLC30A5, SLC33A1, SLC33A2, SLC35A3,
SLC35B1, SLC35B2, SLC35C1, SLC35D1, SLC35D2, SLC35E2B, SLC35F2, SLC35F3, SLC35G1, SLC35G2, SLC36A1, SLC36A3, SLC36A4, SLC37A1, SLC37A2, SLC38A1, SLC38A2, SLC38A6, SLC39A1, SLC39A10, SLC39A11, SLC39A13, SLC39A14, SLC39A3, SLC39A4,
SLC39A6, SLC39A8, SLC39A9, SLC3A2, SLC41A1, SLC41A2, SLC43A1, SLC44A2, SLC45A1, SLC45A4, SLC46A3, SLC48A1, SLC4A11, SLC4A2, SLC4A4, SLC4A5, SLC4A7, SLC52A2, SLC60A1, SLC60A2, SLC66A2, SLC66A3, SLC67A1, SLC67A2, SLC68A1,
SLC6A6, SLC71A1, SLC71A3P, SLC75A1, SLC7A1, SLC7A11, SLC7A5, SLC7A6, SLC7A7, SLC8A1, SLC8A2, SLC8B1, SLC9A1, SLC9A5, SLC9A7, SLC9B1, SLC9B2, SLC9D1, SLCO3A1, SLCO4C1, SLF1, SLF2, SLFN11, SLFN13, SLFN5,
SLIRP, SLIRP-OT1, SLITRK5, SLMAP, SLPI, SLTM, SLX9, SMAD1, SMAD3, SMAD4, SMAD5, SMAD6, SMAD7, SMAGP, SMAP2, SMARCA2, SMARCA4, SMARCA5, SMARCAD1, SMARCAL1, SMARCC2, SMARCD1, SMARCD2, SMARCE1, SMC4,
SMC6, SMCHD1, SMCO4, SMCR8, SMG5, SMG6, SMG7, SMG8, SMIM10L1, SMIM10L2A, SMIM10L2B, SMIM12, SMIM13, SMIM14, SMIM35, SMIM5, SMIM7, SMIM8, SMKR1, SMNDC1, SMOX, SMPD2, SMPD3, SMPD4, SMPDL3B,
SMS, SMUG1, SMURF1, SMURF2, SMYD2, SMYD3, SNAI1, SNAI2, SNAI3, SNAP23, SNAP47, SNAP91, SNAPC3, SNAPC5, SNF8, SNN, SNORC, SNRK, SNRNP25, SNRNP40, SNRPD2, SNRPD3, SNRPN, SNTB1, SNTG1,
SNUPN, SNW1, SNX1, SNX10, SNX12, SNX13, SNX14, SNX16, SNX17, SNX19, SNX2, SNX21, SNX25, SNX27, SNX30, SNX33, SNX4, SNX6, SNX8, SOAT1, SOBP, SOCS2, SOCS3, SORBS1, SORBS3,
SORL1, SORT1, SOS2, SOWAHD, SOX12, SOX18, SOX6, SP100, SP110, SP140L, SP3, SP7, SPACA6, SPACA9, SPAG1, SPAG17, SPAG4, SPAG9, SPART, SPATA1, SPATA12, SPATA13, SPATA17, SPATA20, SPATA4,
SPATA7, SPATC1, SPATC1L, SPATS1, SPATS2, SPC24, SPC25, SPECC1, SPEG, SPG21, SPG7, SPHK1, SPI1, SPIB, SPICE1, SPIN1, SPINDOC, SPINT2, SPIRE2, SPMIP4, SPNS3, SPOCD1, SPOCK1, SPOCK2, SPON2,
SPOP, SPP1, SPPL2A, SPPL3, SPRED1, SPRED2, SPRING, SPRR2A, SPRTN, SPRY1, SPRY2, SPRY4, SPRYD7, SPSB1, SPSB3, SPSB4, SPTA1, SPTAN1, SPTB, SPTBN4, SPTBN5, SPTSSA, SQLE, SQOR, SQSTM1,
SRA1, SRBD1, SRC, SRCIN1, SRD5A1, SRD5A3, SREBF2, SREK1, SREK1IP1, SRGAP2, SRGAP2B, SRI, SRM, SRP19, SRP54, SRP9, SRPK2, SRPRB, SRPX2, SRR, SRRM1, SRRM3, SRRT, SRSF10, SRSF6,
SRSF7, SRSF8, SS18L1, SSB, SSBP1, SSBP2, SSC4D, SSH1, SSR3, SSRP1, ST20, ST3GAL2, ST3GAL4, ST3GAL5, ST3GAL6, ST6GAL1, ST6GALNAC2, ST6GALNAC3, ST6GALNAC4, ST6GALNAC6, ST7, ST8SIA1, ST8SIA4, ST8SIA5, ST8SIA6,
STAG1, STAG2, STAP1, STAP2, STAR, STARD10, STARD3, STARD4, STARD5, STARD6, STAT1, STAT2, STAT3, STAT5A, STAT6, STAU1, STAU2, STEAP1, STEAP2, STEAP4, STIM1, STIM2, STIMATE, STIMATE-MUSTN1, STING1,
STIP1, STK11, STK11IP, STK3, STK32C, STK35, STK4, STK40, STKLD1, STMN3, STMP1, STN1, STOM, STOML1, STOML2, STON1, STON2, STOX1, STRADA, STRAP, STRBP, STRN3, STRN4, STT3B, STUB1,
STUM, STX11, STX16, STX16-NPEPL1, STX17, STX18, STX1A, STX3, STX6, STX8, STXBP1, STXBP2, STXBP4, STXBP5L, STYK1, STYXL1, SUB1, SUCO, SUGCT, SULF2, SULT6B1, SUMF2, SUMO3, SUN2, SUOX,
SUPT20H, SUPT3H, SURF4, SUSD1, SUZ12, SV2B, SVBP, SVIL, SVOP, SVOPL, SWAP70, SWI5, SYCE3, SYK, SYMPK, SYN1, SYNC, SYNCRIP, SYNDIG1L, SYNE1, SYNE2, SYNE4, SYNGAP1, SYNGR1, SYNJ1,
SYNJ2, SYNPO, SYNPO2, SYNRG, SYP, SYS1, SYT11, SYT14, SYT17, SYT5, SYT7, SYTL2, SYTL3, SZRD1, SZT2, TAB2, TACC1, TACC3, TACR2, TADA2B, TADA3, TAF10, TAF15, TAF1B, TAF1D,
TAF2, TAF4, TAF4B, TAF6L, TAF7, TAF9, TAFA4, TAGAP, TAGLN2, TAL1, TALDO1, TAMALIN, TANGO2, TAOK1, TAOK3, TAP2, TAPBPL, TAPT1, TARBP1, TARBP2, TARM1, TARS2, TAS2R14, TASOR2, TATDN2,
TATDN3, TBC1D1, TBC1D10A, TBC1D10B, TBC1D13, TBC1D14, TBC1D16, TBC1D17, TBC1D20, TBC1D24, TBC1D2B, TBC1D30, TBC1D31, TBC1D32, TBC1D4, TBC1D5, TBC1D9, TBCD, TBCEL, TBKBP1, TBL1X, TBL1XR1, TBL2, TBP, TBPL1,
TBR1, TBX2, TBX21, TBX3, TBX6, TBXA2R, TBXAS1, TCAF1, TCAF2C, TCEA2, TCEANC, TCERG1, TCF12, TCF3, TCF4, TCF7, TCF7L2, TCHP, TCIRG1, TCN1, TCP1, TCP11L2, TCTA, TCTN1, TCTN3,
TDP1, TDP2, TDRD10, TDRD3, TDRKH, TEAD1, TEAD3, TECPR1, TECR, TEDC1, TEF, TELO2, TEN1, TENM4, TENT4A, TENT5A, TEP1, TEPSIN, TERF2, TERF2IP, TERT, TESMIN, TESPA1, TET2, TET3,
TEX10, TEX12, TEX14, TEX264, TEX28, TEX30, TEX50, TEX9, TFAM, TFAP2A, TFAP2C, TFAP4, TFCP2, TFDP1, TFE3, TFEB, TFEC, TFG, TFR2, TFRC, TGFA, TGFB2, TGFBI, TGFBRAP1, TGIF1,
TGIF2, TGM2, TGS1, THADA, THAP1, THAP10, THAP5, THAP7, THAP9, THBS4, THEMIS2, THOC1, THOC3, THOC5, THSD4, THTPA, THUMPD2, TIA1, TIAM1, TICAM1, TICAM2, TIFAB, TIGAR, TIGD2, TIGD3,
TIGD4, TIGD6, TIGD7, TIGIT, TIMM13, TIMM22, TIMM44, TIMP1, TIMP2, TIMP4, TINF2, TIPARP, TIPE1, TIRAP, TJP3, TK2, TKT, TKTL1, TLCD1, TLCD3A, TLCD3B, TLCD4, TLCD4-RWDD3, TLCD5, TLDC2,
TLE1, TLE2, TLE3, TLE4, TLE5, TLK1, TLK2, TLL2, TLN1, TLR1, TLR3, TLR4, TLR5, TLR8, TLR9, TM2D2, TM2D3, TM4SF1, TM4SF19, TM6SF1, TM7SF2, TM7SF3, TM9SF1, TMA16, TMBIM1,
TMBIM6, TMC4, TMC6, TMC8, TMCC1, TMCC2, TMCO1, TMCO4, TMCO6, TMED2, TMED3, TMED4, TMED7, TMEM105, TMEM106C, TMEM109, TMEM114, TMEM116, TMEM117, TMEM120A, TMEM120B, TMEM121, TMEM123, TMEM127, TMEM129,
TMEM130, TMEM132B, TMEM135, TMEM138, TMEM140, TMEM144, TMEM145, TMEM147, TMEM14B, TMEM14C, TMEM154, TMEM156, TMEM161A, TMEM165, TMEM170A, TMEM170B, TMEM175, TMEM176A, TMEM177, TMEM181, TMEM182, TMEM183A, TMEM184B, TMEM185B, TMEM187,
TMEM192, TMEM198, TMEM200B, TMEM202, TMEM209, TMEM216, TMEM217, TMEM219, TMEM221, TMEM222, TMEM229B, TMEM242, TMEM243, TMEM245, TMEM247, TMEM250, TMEM256, TMEM256-PLSCR3, TMEM259, TMEM263, TMEM266, TMEM272, TMEM275, TMEM33, TMEM38A,
TMEM41A, TMEM45A, TMEM50A, TMEM50B, TMEM53, TMEM54, TMEM60, TMEM62, TMEM63A, TMEM63B, TMEM64, TMEM68, TMEM71, TMEM78, TMEM79, TMEM80, TMEM86A, TMEM87A, TMEM87B, TMEM8B, TMEM9, TMEM91, TMEM92, TMEM97, TMIGD3,
TMOD1, TMPPE, TMPRSS15, TMSB4X, TMT1B, TMTC2, TMTC4, TMUB1, TMUB2, TMX4, TNC, TNFAIP1, TNFAIP3, TNFAIP6, TNFAIP8, TNFRSF10A, TNFRSF10C, TNFRSF11A, TNFRSF12A, TNFRSF19, TNFRSF1A, TNFRSF1B, TNFSF10, TNFSF13B, TNFSF14,
TNFSF15, TNIP1, TNIP2, TNK2, TNKS, TNNI2, TNPO1, TNPO3, TNRC6C, TNS2, TNS3, TOB2, TOGARAM1, TOLLIP, TOMM20L, TOMM5, TOMM6, TONSL, TOP1MT, TOP3A, TOP3B, TOR1A, TOR1AIP1, TOR3A, TOR4A,
TOX, TP53BP2, TP53I11, TP53I13, TP53I3, TP53TG5, TP73, TPD52, TPD52L1, TPD52L2, TPGS2, TPH2, TPM1, TPM2, TPM3, TPM4, TPMT, TPP1, TPRA1, TPRG1, TPRN, TPST1, TPST2, TPT1, TRA2B,
TRABD, TRABD2A, TRADD, TRAF1, TRAF2, TRAF3, TRAF3IP3, TRAF5, TRAF6, TRAF7, TRAFD1, TRAJ31, TRAK1, TRAM2, TRAPPC10, TRAPPC11, TRAPPC14, TRAPPC2, TRAPPC2B, TRAPPC2L, TRAPPC3, TRAPPC5, TRAPPC6B, TRAPPC9, TRAV3,
TRAV40, TRAV8-2, TRAV8-3, TRBV12-4, TRBV14, TRBV5-1, TRBV9, TRDMT1, TRDV2, TREM1, TREM2, TRERF1, TREX1, TREX2, TRGJP1, TRGV1, TRGV2, TRGV3, TRGV4, TRGV5, TRGV8, TRHDE, TRIB1, TRIB3, TRIM11,
TRIM13, TRIM2, TRIM21, TRIM22, TRIM23, TRIM24, TRIM25, TRIM26, TRIM27, TRIM28, TRIM3, TRIM31, TRIM32, TRIM33, TRIM34, TRIM35, TRIM36, TRIM39, TRIM4, TRIM41, TRIM44, TRIM52, TRIM56, TRIM65, TRIM67,
TRIM7, TRIM9, TRIO, TRIOBP, TRIP11, TRIP12, TRIP4, TRIP6, TRMT11, TRMT112, TRMT13, TRMT2A, TRMT44, TRMT5, TRMT6, TRMT9B, TRMU, TRNAU1AP, TRPC1, TRPC3, TRPC7, TRPM2, TRPM3, TRPM4, TRPM7,
TRPM8, TRPV3, TRUB1, TRUB2, TSACC, TSC22D1, TSC22D2, TSC22D3, TSC22D4, TSEN15, TSEN34, TSEN54, TSFM, TSGA10, TSHR, TSLIG1, TSLIG3A, TSLIG3B, TSLIG3C, TSN, TSNAXIP1, TSPAN10, TSPAN12, TSPAN13, TSPAN14,
TSPAN19, TSPAN33, TSPAN4, TSPAN7, TSPAN9, TSR1, TSSK3, TST, TSTD3P, TTC13, TTC14, TTC21A, TTC21B, TTC23, TTC32, TTC33, TTC38, TTC39A, TTC4, TTC5, TTC6, TTC7A, TTC7B, TTF1, TTI2,
TTL, TTLL11, TTLL12, TTLL13, TTLL3, TTLL4, TTLL7, TTLL9, TTYH3, TUBA1B, TUBA1C, TUBA4A, TUBA4B, TUBB, TUBB2A, TUBB4A, TUBB4B, TUBB6, TUBGCP2, TUBGCP3, TUBGCP6, TUFM, TULP3, TULP4, TUSC2,
TUT4, TXLNB, TXN, TXNDC11, TXNDC12, TXNDC5, TXNIP, TXNL1, TXNL4A, TXNRD1, TXNRD2, TYK2, TYMP, TYMS, TYRP1, TYW1, TZMP1, U2AF2, U2SURP, UACA, UAP1, UBA2, UBA5, UBAC2, UBAP2,
UBASH3B, UBC, UBE2D1, UBE2D2, UBE2D3, UBE2D4, UBE2E1, UBE2E2, UBE2E3, UBE2F, UBE2F-SCLY, UBE2H, UBE2I, UBE2J1, UBE2J2, UBE2K, UBE2L5, UBE2N, UBE2Q1, UBE2Q2, UBE2V1, UBE2Z, UBE3C, UBE4B, UBFD1,
UBN1, UBN2, UBP1, UBQLN1, UBQLN4, UBR4, UBR7, UBTF, UBXN2A, UBXN2B, UBXN4, UBXN7, UCHL3, UCK1, UCN2, UEVLD, UFSP1, UGCG, UGDH, UGP2, UHMK1, UHRF2, UIMC1, ULBP1, ULK1,
UNC119, UNC119B, UNC13A, UNC13D, UNC50, UNC5B, UNC79, UNC93B1, UNK, UNKL, UPF1, UPK3BL1, UPP2, UPRT, UQCC1, UQCC5, UQCC6, UQCR11, UQCRH, URAD, URGCP, URGCP-MRPS24, UROS, USB1, USF1,
USF2, USH1G, USHBP1, USP12, USP13, USP2, USP20, USP22, USP25, USP27X, USP28, USP3, USP30, USP32, USP33, USP37, USP38, USP39, USP40, USP42, USP45, USP47, USP48, USP49, USP53,
USP6NL, USP7, USP8, USPL1, UST, UTP14A, UTP15, UTP3, UTP6, UTRN, UTS2B, UVSSA, UXS1, VAMP1, VAMP2, VAMP3, VAMP5, VAMP7, VANGL1, VAPA, VARS1, VARS2, VASH1, VASP, VAT1,
VAT1L, VAV1, VAV3, VCF1, VCL, VCP, VDAC1, VEZT, VGF, VGLL4, VHL, VIM, VIPAS39, VIPR1, VIPR2, VKORC1, VMA22, VMP1, VNN1, VNN2, VNN3P, VOPP1, VPS13D, VPS25, VPS26A,
VPS26B, VPS26C, VPS33B, VPS35, VPS36, VPS37A, VPS37B, VPS37D, VPS41, VPS45, VPS51, VPS52, VPS53, VPS54, VPS8, VPS9D1, VRK1, VRK3, VRTN, VSIG10, VSIG10L, VSIG8, VSIR, VSNL1, VTA1,
VTI1A, VTN, VWA5B2, VWA8, VWC2L, WAC, WAPL, WARS1, WASHC2A, WASHC2C, WASHC5, WBP1, WBP2, WBP4, WDFY1, WDFY4, WDPCP, WDR1, WDR11, WDR12, WDR19, WDR25, WDR26, WDR27, WDR31,
WDR36, WDR37, WDR43, WDR45, WDR47, WDR53, WDR6, WDR73, WDR74, WDR81, WDR83, WDR83OS, WDR87, WDR91, WDSUB1, WEE1, WFDC2, WFDC3, WIPF1, WIPI2, WIZ, WNT1, WNT10A, WNT10B, WNT2B,
WNT5B, WNT6, WNT7A, WRAP73, WSB1, WSB2, WSCD2, WTAP, WWC1, WWC2, XAF1, XBP1, XIAP, XKR5, XKR7, XPNPEP1, XPO1, XPO5, XPO6, XPOT, XRCC2, XRCC3, XRCC5, XRCC6, XRN1,
XRN2, XXYLT1, XYLB, XYLT1, YAP1, YARS1, YBX1, YES1, YIF1A, YIF1B, YJU2B, YKT6, YME1L1, YPEL2, YPEL3, YPEL5, YTHDC1, YTHDC2, YTHDF3, YWHAE, YWHAH, YWHAZ, YY1, YY1AP1, ZBED1,
ZBED11, ZBED4, ZBED5, ZBED8L, ZBTB10, ZBTB12, ZBTB14, ZBTB18, ZBTB3, ZBTB32, ZBTB34, ZBTB35, ZBTB37, ZBTB38, ZBTB39, ZBTB42, ZBTB45, ZBTB47, ZBTB5, ZBTB7A, ZBTB7C, ZC2HC1A, ZC2HC1C, ZC3H10, ZC3H12A,
ZC3H12C, ZC3H12D, ZC3H13, ZC3H14, ZC3H15, ZC3H18, ZC3H4, ZC3H6, ZC3H7A, ZC3H7B, ZC3H8, ZCCHC14, ZCCHC17, ZCCHC18, ZCCHC2, ZCCHC4, ZCCHC7, ZCCHC8, ZDHHC12, ZDHHC13, ZDHHC14, ZDHHC2, ZDHHC20, ZDHHC21, ZDHHC22,
ZDHHC23, ZDHHC24, ZDHHC5, ZDHHC6, ZDHHC7, ZEB2, ZFAND1, ZFAND4, ZFAND5, ZFAND6, ZFHX2, ZFP36, ZFP36L1, ZFP57, ZFP64, ZFPM1, ZFR, ZFTA, ZFTRAF1, ZFX, ZFYVE21, ZFYVE26, ZFYVE28, ZFYVE9, ZIC2,
ZIC4, ZKSCAN1, ZKSCAN3, ZMAT3, ZMIZ2, ZMPSTE24, ZMYM2, ZMYM4, ZMYM6, ZMYND10, ZMYND11, ZMYND15, ZMYND19, ZNF10, ZNF14, ZNF143, ZNF160, ZNF174, ZNF175, ZNF181, ZNF185, ZNF189, ZNF20, ZNF200, ZNF212,
ZNF213, ZNF215, ZNF217, ZNF219, ZNF227, ZNF23, ZNF230, ZNF232, ZNF234, ZNF24, ZNF248, ZNF25, ZNF250, ZNF251, ZNF260, ZNF263, ZNF275, ZNF276, ZNF277, ZNF280B, ZNF280D, ZNF286A, ZNF292, ZNF3, ZNF318,
ZNF337, ZNF33B, ZNF343, ZNF345, ZNF346, ZNF354B, ZNF366, ZNF383, ZNF385A, ZNF391, ZNF395, ZNF398, ZNF408, ZNF41, ZNF414, ZNF419, ZNF420, ZNF425, ZNF432, ZNF433, ZNF436, ZNF440, ZNF451, ZNF473, ZNF484,
ZNF487, ZNF488, ZNF490, ZNF491, ZNF496, ZNF511, ZNF511-PRAP1, ZNF516, ZNF519, ZNF521, ZNF536, ZNF543, ZNF551, ZNF558, ZNF564, ZNF567, ZNF568, ZNF570, ZNF575, ZNF579, ZNF580, ZNF581, ZNF593, ZNF594, ZNF605,
ZNF609, ZNF616, ZNF619, ZNF621, ZNF623, ZNF638, ZNF639, ZNF641, ZNF654, ZNF655, ZNF664, ZNF668, ZNF670, ZNF670-ZNF695, ZNF674, ZNF688, ZNF689, ZNF691, ZNF692, ZNF696, ZNF697, ZNF699, ZNF7, ZNF703, ZNF705A,
ZNF706, ZNF709, ZNF710, ZNF717, ZNF74, ZNF746, ZNF75A, ZNF75D, ZNF763, ZNF766, ZNF77, ZNF773, ZNF774, ZNF775, ZNF782, ZNF783, ZNF784, ZNF788P, ZNF79, ZNF792, ZNF800, ZNF821, ZNF829, ZNF83, ZNF836,
ZNF839, ZNF843, ZNF875, ZNF888, ZNG1A, ZNG1C, ZNG1E, ZNHIT1, ZNHIT2, ZNRF1, ZRANB3, ZSCAN16, ZSCAN18, ZSCAN26, ZSCAN32, ZSWIM3, ZSWIM7, ZUP1, ZWILCH, ZWINT, ZXDC, ZYX, ZZZ3

Transcription factor: BRD7 (bromodomain containing 7)
